transposable element silencing by piRNA-mediated DNA methylation
Xenopus laevis, Gene Ontology annotations

A transposable element silencing mechanism mediated by Piwi-associated RNA (piRNA)-directed DNA methylation. This results in a heterochromatin assembly, a chromatin conformation that is refractory to transcription.

Identifier: GO:0141196
Synonyms: transposable element silencing by piRNA-directed DNA methylation
Parent terms: is a transposable element silencing by heterochromatin formation; is a gene silencing by piRNA-directed DNA methylation
Aspect: biological process
Evidence codes: ISS sequence or structural similarity

Genes annotated directly (2):
- ddx4.L (DEAD-box helicase 4 L homeolog): acts upstream of or within, ISS
- tdrd5.L (tudor domain containing 5 L homeolog): acts upstream of or within, ISS
